Gene list: Accessory nipple
Species: Homo sapiens
Database: Enrichr library DisGeNET
Set type: genes associated with a disease
Resource: https://www.disgenet.org

Genes (19):
- ACTB (actin beta)
- ARHGAP31 (Rho GTPase activating protein 31)
- ASXL1 (ASXL transcriptional regulator 1)
- COLEC10 (collectin subfamily member 10)
- COLEC11 (collectin subfamily member 11)
- DHODH (dihydroorotate dehydrogenase (quinone))
- GPC3 (glypican 3)
- GPC4 (glypican 4)
- HDAC4 (histone deacetylase 4)
- IKBKG (inhibitor of nuclear factor kappa B kinase regulatory subunit gamma)
- KLHL7 (kelch like family member 7)
- MASP1 (MBL associated serine protease 1)
- MEGF8 (multiple EGF like domains 8)
- PORCN (porcupine O-acyltransferase)
- PTEN (phosphatase and tensin homolog)
- TARDBP (TAR DNA binding protein)
- TFAP2A (transcription factor AP-2 alpha)
- TP63 (tumor protein p63)
- ZEB2 (zinc finger E-box binding homeobox 2)
